FNDC10 (Homo sapiens): relations recorded in curated interaction databases

FNDC10 interacts with DDX39A (BioGRID) [PMID 32393512]; PRKD2 (BioGRID) [PMID 30652415].